Organism: Homo sapiens
Source: Enrichr library Achilles fitness
Set type: genes whose shRNA knockdown changes the fitness of a cancer cell line more than in other lines
Resource: http://www.broadinstitute.org/achilles

Fitness increased (133):
- ABCB11 (ATP binding cassette subfamily B member 11)
- ADSS2 (adenylosuccinate synthase 2)
- APC (APC regulator of Wnt signaling pathway)
- ARHGDIG (Rho GDP dissociation inhibitor gamma)
- ATN1 (atrophin 1)
- ATP5F1EP2 (ATP synthase F1 subunit epsilon pseudogene 2)
- ATP6V1C2 (ATPase H+ transporting V1 subunit C2)
- AXIN2 (axin 2)
- BCAP29 (B cell receptor associated protein 29)
- CBFB (core-binding factor subunit beta)
- CDA (cytidine deaminase)
- CDKN1A (cyclin dependent kinase inhibitor 1A)
- CHFR (checkpoint with forkhead and ring finger domains)
- CHRFAM7A (CHRNA7 (exons 5-10) and FAM7A (exons A-E) fusion)
- CHRNA4 (cholinergic receptor nicotinic alpha 4 subunit)
- CHRNB1 (cholinergic receptor nicotinic beta 1 subunit)
- COPS2 (COP9 signalosome subunit 2)
- COX11 (cytochrome c oxidase copper chaperone COX11)
- COX4I1 (cytochrome c oxidase subunit 4I1)
- CPA6 (carboxypeptidase A6)
- CRADD (CARD and death domain containing adaptor protein)
- CRYBB2 (crystallin beta B2)
- CUTC (cutC copper transporter)
- CX3CR1 (C-X3-C motif chemokine receptor 1)
- DDB1 (damage specific DNA binding protein 1)
- DHH (desert hedgehog signaling molecule)
- DIO2 (iodothyronine deiodinase 2)
- DLG2 (discs large MAGUK scaffold protein 2)
- DNAH5 (dynein axonemal heavy chain 5)
- DNAJC10 (DnaJ heat shock protein family (Hsp40) member C10)
- DRD2 (dopamine receptor D2)
- EDN1 (endothelin 1)
- EEF2 (eukaryotic translation elongation factor 2)
- EID2 (EP300 interacting inhibitor of differentiation 2)
- ESM1 (endothelial cell specific molecule 1)
- EZH2 (enhancer of zeste 2 polycomb repressive complex 2 subunit)
- FLG2 (filaggrin 2)
- FOXD3 (forkhead box D3)
- FOXL1 (forkhead box L1)
- GAB1 (GRB2 associated binding protein 1)
- GDPD5 (glycerophosphodiester phosphodiesterase domain containing 5)
- GFUS (GDP-L-fucose synthase)
- GPR19 (G protein-coupled receptor 19)
- GPS1 (G protein pathway suppressor 1)
- GRIN3A (glutamate ionotropic receptor NMDA type subunit 3A)
- GUSBP4 (GUSB pseudogene 4)
- HCAR1 (hydroxycarboxylic acid receptor 1)
- HES4 (hes family bHLH transcription factor 4)
- HNRNPH2 (heterogeneous nuclear ribonucleoprotein H2)
- HPGDS (hematopoietic prostaglandin D synthase)
- HRH2 (histamine receptor H2)
- IKZF4 (IKAROS family zinc finger 4)
- KCNE1 (potassium voltage-gated channel subfamily E regulatory subunit 1)
- KMT2A (lysine methyltransferase 2A)
- LCN15 (lipocalin 15)
- LEO1 (LEO1 component of Paf1/RNA polymerase II complex)
- LILRP2 (leukocyte immunoglobulin-like receptor pseudogene 2)
- LMBR1 (limb development membrane protein 1)
- LPAR4 (lysophosphatidic acid receptor 4)
- LRFN1 (leucine rich repeat and fibronectin type III domain containing 1)
- LRRFIP1 (LRR binding FLII interacting protein 1)
- MAX (MYC associated transcriptional regulator X)
- MOS (MOS proto-oncogene, serine/threonine kinase)
- MRM2 (mitochondrial rRNA methyltransferase 2)
- MS4A2 (membrane spanning 4-domains A2)
- MYL12A (myosin light chain 12A)
- MYL12B (myosin light chain 12B)
- NEDD4 (NEDD4 E3 ubiquitin protein ligase)
- NUB1 (negative regulator of ubiquitin like proteins 1)
- OGDH (oxoglutarate dehydrogenase)
- OR1B1 (olfactory receptor family 1 subfamily B member 1)
- OR51V1 (olfactory receptor family 51 subfamily V member 1)
- P2RY10 (P2Y receptor family member 10)
- PADI3 (peptidyl arginine deiminase 3)
- PAK1IP1 (PAK1 interacting protein 1)
- PARP10 (poly(ADP-ribose) polymerase family member 10)
- PCDHA11 (protocadherin alpha 11)
- PCDHB4 (protocadherin beta 4)
- PCDHGA2 (protocadherin gamma subfamily A, 2)
- PCDHGC3 (protocadherin gamma subfamily C, 3)
- PHB2 (prohibitin 2)
- PLOD1 (procollagen-lysine,2-oxoglutarate 5-dioxygenase 1)
- PMPCB (peptidase, mitochondrial processing subunit beta)
- POMC (proopiomelanocortin)
- PPP4R1 (protein phosphatase 4 regulatory subunit 1)
- PPP6C (protein phosphatase 6 catalytic subunit)
- PSKH1 (protein serine kinase H1)
- PSMD2 (proteasome 26S subunit ubiquitin receptor, non-ATPase 2)
- PTPRF (protein tyrosine phosphatase receptor type F)
- RAB17 (RAB17, member RAS oncogene family)
- RAB31 (RAB31, member RAS oncogene family)
- RAB33A (RAB33A, member RAS oncogene family)
- RABEP1 (rabaptin, RAB GTPase binding effector protein 1)
- RERG (RAS like estrogen regulated growth inhibitor)
- RETSAT (retinol saturase)
- RFC4 (replication factor C subunit 4)
- RNASE8 (ribonuclease A family member 8)
- RPL36A-HNRNPH2 (RPL36A-HNRNPH2 readthrough)
- RPP21 (ribonuclease P subunit p21)
- RPP40 (ribonuclease P/MRP subunit p40)
- RRAGA (Ras related GTP binding A)
- SATL1 (spermidine/spermine N1-acetyl transferase like 1)
- SECISBP2L (SECIS binding protein 2 like)
- SF3A2 (splicing factor 3a subunit 2)
- SLC10A5 (solute carrier family 10 member 5)
- SLC16A7 (solute carrier family 16 member 7)
- SLC26A6 (solute carrier family 26 member 6)
- SNRPC (small nuclear ribonucleoprotein polypeptide C)
- SRSF1 (serine and arginine rich splicing factor 1)
- SRSF3 (serine and arginine rich splicing factor 3)
- SRSF7 (serine and arginine rich splicing factor 7)
- SRSF8 (serine and arginine rich splicing factor 8)
- SYCP2L (synaptonemal complex protein 2 like)
- TCF3 (transcription factor 3)
- TCN2 (transcobalamin 2)
- TGIF2 (TGFB induced factor homeobox 2)
- TMEM9 (transmembrane protein 9)
- TNFSF12-TNFSF13 (TNFSF12-TNFSF13 readthrough)
- TPST2 (tyrosylprotein sulfotransferase 2)
- TRIM39-RPP21 (TRIM39-RPP21 readthrough)
- TRIM60 (tripartite motif containing 60)
- TSPOAP1 (TSPO associated protein 1)
- UBE2D2 (ubiquitin conjugating enzyme E2 D2)
- UBE4B (ubiquitination factor E4B)
- UHMK1 (U2AF homology motif kinase 1)
- USP9X (ubiquitin specific peptidase 9 X-linked)
- VANGL1 (VANGL planar cell polarity protein 1)
- XYLT2 (xylosyltransferase 2)
- ZKSCAN1 (zinc finger with KRAB and SCAN domains 1)
- ZNF35 (zinc finger protein 35)
- ZNF555 (zinc finger protein 555)
- ZNF573 (zinc finger protein 573)
- ZSCAN5A (zinc finger and SCAN domain containing 5A)

Fitness decreased (95):
- GRIA4 (glutamate ionotropic receptor AMPA type subunit 4)
- APOH (apolipoprotein H)
- KISS1 (KiSS-1 metastasis suppressor)
- ZNF556 (zinc finger protein 556)
- NDC1 (NDC1 transmembrane nucleoporin)
- LRP3 (LDL receptor related protein 3)
- SIN3A (SIN3 transcription regulator family member A)
- UMODL1 (uromodulin like 1)
- NIN (ninein)
- NME3 (NME/NM23 nucleoside diphosphate kinase 3)
- ADPGK (ADP dependent glucokinase)
- ITGAV (integrin subunit alpha V)
- PAK2 (p21 (RAC1) activated kinase 2)
- MSL2 (MSL complex subunit 2)
- PGF (placental growth factor)
- ZNF766 (zinc finger protein 766)
- MED20 (mediator complex subunit 20)
- RLF (RLF zinc finger)
- ADIPOR1 (adiponectin receptor 1)
- PSMD12 (proteasome 26S subunit, non-ATPase 12)
- SERPINB8 (serpin family B member 8)
- ARID1B (AT-rich interaction domain 1B)
- MYBL1 (MYB proto-oncogene like 1)
- BCL2L1 (BCL2 like 1)
- MNT (MAX network transcriptional repressor)
- SALL1 (spalt like transcription factor 1)
- TCF20 (transcription factor 20)
- PRKG1 (protein kinase cGMP-dependent 1)
- PTPN11 (protein tyrosine phosphatase non-receptor type 11)
- TMEM209 (transmembrane protein 209)
- LPP (LIM domain containing preferred translocation partner in lipoma)
- ENPP2 (ectonucleotide pyrophosphatase/phosphodiesterase 2)
- SRSF2 (serine and arginine rich splicing factor 2)
- TUBGCP3 (tubulin gamma complex component 3)
- ITGA4 (integrin subunit alpha 4)
- HAUS1 (HAUS augmin like complex subunit 1)
- KCNJ8 (potassium inwardly rectifying channel subfamily J member 8)
- TRIM54 (tripartite motif containing 54)
- ARF4 (ARF GTPase 4)
- HSDL1 (hydroxysteroid dehydrogenase like 1)
- CLSTN2 (calsyntenin 2)
- GRK4 (G protein-coupled receptor kinase 4)
- GYS2 (glycogen synthase 2)
- F9 (coagulation factor IX)
- URI1 (URI1 prefoldin like chaperone)
- INPP5A (inositol polyphosphate-5-phosphatase A)
- MSC (musculin)
- CHEK2P2 (CHEK2 pseudogene 2)
- CASP8AP2 (caspase 8 associated protein 2)
- NUP58 (nucleoporin 58)
- CD79A (CD79a molecule)
- DLX1 (distal-less homeobox 1)
- RUVBL1 (RuvB like AAA ATPase 1)
- PHKG1 (phosphorylase kinase catalytic subunit gamma 1)
- ZNF737 (zinc finger protein 737)
- GPRC5C (G protein-coupled receptor class C group 5 member C)
- AMDHD2 (amidohydrolase domain containing 2)
- IFNA13 (interferon alpha 13)
- MORC1 (MORC family CW-type zinc finger 1)
- AP4S1 (adaptor related protein complex 4 subunit sigma 1)
- TRIM68 (tripartite motif containing 68)
- LMNB1 (lamin B1)
- ARL9 (ARF like GTPase 9)
- SLC15A4 (solute carrier family 15 member 4)
- TXNRD1 (thioredoxin reductase 1)
- GTPBP3 (GTP binding protein 3, mitochondrial)
- PPRC1 (PPARG related coactivator 1)
- FOXP2 (forkhead box P2)
- MLC1 (modulator of VRAC current 1)
- ZP2 (zona pellucida glycoprotein 2)
- NUMB (NUMB endocytic adaptor protein)
- ACTR2 (actin related protein 2)
- CSF1 (colony stimulating factor 1)
- TOP2A (DNA topoisomerase II alpha)
- SEC62 (SEC62 preprotein translocation factor)
- PGM3 (phosphoglucomutase 3)
- PLA2G7 (phospholipase A2 group VII)
- WNT4 (Wnt family member 4)
- TFPI (tissue factor pathway inhibitor)
- SFXN2 (sideroflexin 2)
- PLXNB2 (plexin B2)
- INHBA (inhibin subunit beta A)
- ACTR3 (actin related protein 3)
- ALDH8A1 (aldehyde dehydrogenase 8 family member A1)
- NUP54 (nucleoporin 54)
- TFB2M (transcription factor B2, mitochondrial)
- SLC25A40 (solute carrier family 25 member 40)
- PPP1R12A (protein phosphatase 1 regulatory subunit 12A)
- FOXS1 (forkhead box S1)
- FAHD1 (FAH domain containing oxaloacetate decarboxylase 1)
- DYRK1B (dual specificity tyrosine phosphorylation regulated kinase 1B)
- FRMPD2B (FERM and PDZ domain containing 2B (pseudogene))
- UNKL (unk like zinc finger)
- NPTN (neuroplastin)
- TNFRSF10D (TNF receptor superfamily member 10d)

Gene list: KNS60-central nervous system
